# kidney angiomyolipoma

Organism: Homo sapiens
Source: Rat Genome Database disease ontology annotations
Evidence codes: IAGP association of genotype and phenotype; IMP mutant phenotype

Genes annotated directly (2):
- PKD1 (polycystin 1, transient receptor potential channel interacting): IAGP from ClinVar PMID:25741868
- MTOR (mechanistic target of rapamycin kinase): treatment, IMP PMID:23054313

Identifier: DOID:8411
Synonyms: angiomyolipoma of kidney; renal angiomyolipoma
Parent terms: is a kidney benign neoplasm; is a angiomyolipoma
